Disease: autosomal recessive congenital ichthyosis 8
Species: Drosophila melanogaster
Database: Alliance of Genome Resources disease annotations
Description: An autosomal recessive congenital ichthyosis characterized by diffuse lamellar ichthyosis, slight facial erythema, hyperkeratosis, orthokeratosis, hypergranulosis, and acanthosis that has material basis in homozygous mutation in the LIPN gene on chromosome 10q23.
Identifier: DOID:0060717
Synonyms: ARCI8; lamellar ichthyosis 4; late-onset lamellar ichthyosis; LI4; LIPN-RELATED CONDITION
Parent terms: is a autosomal recessive congenital ichthyosis
Evidence codes: IEA electronic annotation

Associated genes (7):
- CG31871 (uncharacterized protein): implicated via orthology, IEA based on LIPN (Hsa)
- Lip4 (Lipase 4): implicated via orthology, IEA based on LIPN (Hsa)
- CG18301 (uncharacterized protein): implicated via orthology, IEA based on LIPN (Hsa)
- Lip3 (Lipase 3): implicated via orthology, IEA based on LIPN (Hsa)
- CG8093 (uncharacterized protein): implicated via orthology, IEA based on LIPN (Hsa)
- CG7329 (uncharacterized protein): implicated via orthology, IEA based on LIPN (Hsa)
- CG31089 (uncharacterized protein): implicated via orthology, IEA based on LIPN (Hsa)
